Organism: Homo sapiens
Source: miEAA, miRWalk GO mature

microRNAs (8):
hsa-let-7e-5p, hsa-miR-222-3p, hsa-miR-26b-5p, hsa-miR-320a-3p, hsa-miR-326, hsa-miR-7-5p, hsa-miR-744-5p, hsa-miR-98-5p

microRNA set: GO0017176 phosphatidylinositol n acetylglucosaminyltransferase activity
